# NCOA1 (nuclear receptor coactivator 1)

Organism: Homo sapiens
Source: ChEA3 tissue library, circulatory
Content: genes co-expressed with the factor in samples of this tissue

Co-expressed genes (300):
ZNF660, ARIH1, METTL21A, ZNF891, TOGARAM2, ZNF493, GPLD1, ZNF527, GTF2IRD2, PGBD4, PIAS2, OPRD1, MDM4, LRRC74B, KIR3DX1, TRMT9B, ZNF385D, ZNF713, RP11-307A17.2, CA5B, NPFFR1, CA5A, ZNF652, SPPL2A, ZNF566,
C3orf70, SAG, WDR31, MCF2L2, FAM221A, ZNF383, ZNF674, ZNF665, RP11-111M22.2, GPM6B, ZNF568, CARF, ABHD18, FOXP2, ANKS4B, ZNF540, TCEANC, GIPR, NANOG, ZNF345, CYP3A5, DMAC2L, SUZ12P1, PLXDC1, ZNF662,
ZBTB20, SEC14L6, SEPTIN14, NOVA1, NCAM1, ZNF273, MYO18A, RSKR, TNRC6B, HYKK, AMY2B, FBXO48, FBXL20, ATP1B2, SCAND2P, R3HDM2, PCDHGA8, RP11-10O17.1, TSPAN19, FRRS1L, L3MBTL4, ZNF382, C12orf60, RC3H1, HSPBAP1,
EML6, PDE6A, GANC, ZFAND4, FAM227A, HLA-DQA1, ABRAXAS1, SLC14A2, ZNF431, GSTO2, NCMAP, ASPA, PRDM7, TMEM236, DENND2C, PDE1B, CTC-281F24.3, CATSPER2, EPS15, C15orf40, STXBP4, SRGAP1, AP4S1, RGMA, VASH2,
FBXL17, SFXN2, ASB3, RREB1, ESR2, GARNL3, ZNF234, CHST12, RO60, RP5-1198O20.5, ZNF224, SEC14L5, ZNF826P, CEP43, RUFY2, SLC35E3, HYCC2, PPM1K, DNAL1, ZBTB8B, SDK2, UQCRHL, DBT, TRIM72, GDAP2,
TLK1, TMEM168, KLHL33, RPS6KA5, TMEM33, CTCFL, ADCY2, PLEKHA5, PTBP2, TFAP4, HACE1, SCIN, ZNF773, ILDR2, TTC39B, ZNF844, ATXN3, CHRNA7, ERBB3, ZBTB8A, ZNF556, TLCD2, RP11-762H8.2, PCDHGB8P, GPR83,
RFTN2, PTCHD1, SLC4A5, ZNF8, ZNF677, ETNK1, AP003068.18, RPP14, EIF4E3, RNASEH2B, ZNF333, COL19A1, ACVR2B, CFAP68, ZNF793, RHD, THAP5, CROCCP3, GLB1L3, CCDC30, DPY19L1P1, MMS22L, CTD-2311M21.2, CYP1A2, ZBP1,
ZNF506, LCLAT1, GPR85, AKAP5, SLC24A4, CSMD3, ACSF3, C5AR2, EXOSC6, LCN15, GCNT3, SLC27A5, TCEANC2, DNAJC27, RP11-231P20.2, TMEM116, CYP4F8, HOGA1, CFAP97D1, EPM2AIP1, INO80D, SLC30A2, ADRB1, CREB5, EMSY,
CNTNAP2, RNF157, FOXL2NB, NUGGC, KCNA7, TMEM106B, TRIM13, NHLRC2, ZNF829, AC000367.1, NAALADL2, MBTD1, ALG14, RIC3, KRABD5, WFDC1, CDKL1, DCAF16, SLC22A5, SOX6, CHDH, PLA2G12A, CHRM5, VENTX, INPP5B,
ZNF91, XPNPEP3, PXYLP1, ZNF780B, ZNF546, KLHDC1, ZNF37BP, SLC35A3, FSD2, KBTBD12, ALG10B, ZNF121, GABPB2, TCF23, KANSL1L, AVIL, MRPL42, KCNJ5, ETFBKMT, PLA2G4D, CYB5R5, NUBPL, SACK1F, ZNF835, KLHL28,
ZNF587, CCR4, LILRA2, ST8SIA1, SH2D3A, PPM1A, ZNF529, RP11-74M13.4, ZNF268, PHACTR1, GREB1, PTGES3L, DAAM1, PEG3, KIF6, CAMK2B, ZKSCAN3, GATAD2B, RAB11FIP2, CAMK1D, ZNF774, ZNF385C, ACSS3, ADGRF1, SRARP,
RFFL, VDAC1P8, PTGR3, VIPR2, STOX2, FBXO27, CNOT2, ZC3H12D, MYO15A, MTX3, EFCAB6, ZC3H6, LRRC19, TRAPPC2, XKR4, USP49, STARD9, ZNF101, SLC25A16, ATXN7, AC007040.11, SAR1B, MGAT4C, CDC20B, AGO3
